# Short toe

Organism: Homo sapiens
Source: Enrichr library DisGeNET
Set type: genes associated with a disease
Resource: https://www.disgenet.org

Genes (38):
- ADAMTS2 (ADAM metallopeptidase with thrombospondin type 1 motif 2)
- ASXL1 (ASXL transcriptional regulator 1)
- B3GLCT (beta 3-glucosyltransferase)
- BMPR1B (bone morphogenetic protein receptor type 1B)
- BPNT2 (3'(2'), 5'-bisphosphate nucleotidase 2)
- C12orf57 (chromosome 12 open reading frame 57)
- COL2A1 (collagen type II alpha 1 chain)
- CTSK (cathepsin K)
- DHCR7 (7-dehydrocholesterol reductase)
- FGFR3 (fibroblast growth factor receptor 3)
- FIG4 (FIG4 phosphoinositide 5-phosphatase)
- FLI1 (Fli-1 proto-oncogene, ETS transcription factor)
- FLNA (filamin A)
- GDF5 (growth differentiation factor 5)
- GHR (growth hormone receptor)
- GNAS (GNAS complex locus)
- GPC3 (glypican 3)
- GPC4 (glypican 4)
- GPX4 (glutathione peroxidase 4)
- HBA1 (hemoglobin subunit alpha 1)
- HBA2 (hemoglobin subunit alpha 2)
- IFT122 (intraflagellar transport 122)
- KMT2A (lysine methyltransferase 2A)
- MYCN (MYCN proto-oncogene, bHLH transcription factor)
- NOTCH2 (notch receptor 2)
- NPR2 (natriuretic peptide receptor 2)
- OFD1 (OFD1 centriole and centriolar satellite protein)
- PDE4D (phosphodiesterase 4D)
- PHF6 (PHD finger protein 6)
- PRKAR1A (protein kinase cAMP-dependent type I regulatory subunit alpha)
- PTH1R (parathyroid hormone 1 receptor)
- RAB3GAP2 (RAB3 GTPase activating non-catalytic protein subunit 2)
- RMRP (RNA component of mitochondrial RNA processing endoribonuclease)
- RNU4ATAC (RNA, U4atac small nuclear)
- SF3B4 (splicing factor 3b subunit 4)
- SMAD4 (SMAD family member 4)
- SPECC1L (sperm antigen with calponin homology and coiled-coil domains 1 like)
- TBL1XR1 (TBL1X/Y related 1)
